Set: znf274
Organism: Homo sapiens
Source: Harmonizome dataset GeneRIF Biological Term Annotations
Set type: biological term
Association: gene-biological term associations from literature-supported statements describing functions of genes
Measurement: association by literature curation
zinc finger protein 274. This gene encodes a zinc finger protein containing five C2H2-type zinc finger domains, one or two Kruppel-associated box A (KRAB A) domains, and a leucine-rich domain. The encoded protein has been suggested to be a transcriptional repressor. It localizes predominantly to the nucleolus. Alternatively spliced transcript variants encoding different isoforms exist. These variants utilize alternative polyadenylation signals. [provided by RefSeq, Jul 2008] (NCBI Entrez Gene Database, 10782)

Genes (3):
ZNF274 TRIM28 SETDB1
